# Highly arched eyebrow

Organism: Homo sapiens
Source: DisGeNET, all sources
Class: Finding

Score 0.3 or more (1):
- ACTG1 (actin gamma 1)

Score 0.1 to 0.3 (140):
ACTB, ARL3, BCR, CAMK2G, CDC42, CDH11, CREBBP, CRKL, CSNK2A1, CTBP1, DDX3X, DYNC1H1, MEGF8, EP300, FGF14, HNRNPK, HSPA9, IGF1R, LETM1, MEIS2, KMT2A, NPHP1, PDE6D, MAPK1, MASP1,
PTCH1, PTPN11, NECTIN1, RAC1, RAD21, RAP1A, RAP1B, RPS6KA3, RPS23, SMARCA2, SOX11, TAF6, TFAP2B, KDM6A, WHCR, NSD2, NELFA, KMT2D, SMC1A, TRRAP, OFD1, CDK13, SMC3, ECEL1, CHST3,
PIGL, TBX4, SEMA3E, CEP104, HDAC4, TMEM94, KIAA0586, KIAA0753, RUSC2, ABCC9, LRPPRC, PIBF1, COLEC10, STAG2, CPLX1, CLP1, PUF60, CHSY1, KDM1A, ZNF423, KATNIP, RPGRIP1L, SZT2, SPECC1L, TGDS,
NIPBL, SIN3A, AUTS2, TCTN3, KIFBP, CYFIP2, B9D1, PGAP2, ANKRD11, SLC45A1, TMEM216, KCNK9, TMEM138, OTUD6B, FGFRL1, TMCO1, PUS7, AHI1, BCOR, MKS1, PPP2R3C, PHIP, SETD5, ASXL2, CHD7,
PIGV, PACS1, FRMD4A, MBD5, ERMARD, HDAC8, INPP5E, CC2D2A, NSD1, TMEM237, CPLANE1, COLEC11, TMEM231, TCTN1, EHMT1, CSPP1, TCTN2, CEP290, ARMC9, ASXL3, FAR1, UTP23, PIGO, PIGY, TMEM67,
PGAP3, TBCK, PIGS, CEP41, C12orf57, TWIST2, CEP120, AFG2A, ARL13B, HYLS1, ASPM, PIGW, FAM149B1, CTU2, KIF7

UMLS: C1868571
